Organism: Caenorhabditis elegans
Source: Alliance of Genome Resources disease annotations
Evidence codes: IEA electronic annotation

Associated genes (1):
- nhr-2 (Nuclear hormone receptor family member nhr-2): implicated via orthology, IEA based on THRA (Hsa)

Disease: congenital nongoitrous hypothyroidism 6
A congenital hypothyroidism that has material basis in heterozygous mutation in the THRA gene on chromosome 17q21.1.
Identifier: DOID:0070128
Synonyms: CHNG6; THRA-related condition
Parent terms: is a autosomal dominant disease; is a Congenital Nongoitrous Hypothyroidism
